# resistance to chemicals: increased (camptothecin) (part 1 of 2)

Organism: Saccharomyces cerevisiae S288C
Source: Saccharomyces Genome Database phenotype annotations

Genes whose perturbation gives this phenotype (688):
- ABF1: conditional, systematic mutation set PMID:36192463
- ACT1: conditional, systematic mutation set PMID:36192463
- ADD66: null, classical genetics, mild resistance PMID:17707236
- ADE13: conditional, systematic mutation set PMID:36192463
- AFG2: conditional, systematic mutation set PMID:36192463
- AGP1: null, systematic mutation set PMID:21179023
- AIM3: null, systematic mutation set PMID:21179023
- AIM34: null, systematic mutation set PMID:21179023
- AIM4: null, systematic mutation set PMID:21179023
- AIR2: null, systematic mutation set PMID:21179023
- ALA1 (alanine--tRNA ligase): conditional, systematic mutation set PMID:36192463
- ALB1: null, systematic mutation set PMID:21179023
- ALG13: conditional, systematic mutation set PMID:36192463
- ALG14: conditional, systematic mutation set PMID:36192463
- ALG5: null, systematic mutation set PMID:21179023
- AOS1: conditional, systematic mutation set PMID:36192463
- APC1: conditional, systematic mutation set PMID:36192463
- APL5: null, systematic mutation set PMID:21179023
- ARB1: conditional, systematic mutation set PMID:36192463
- ARC15: conditional, systematic mutation set PMID:36192463
- ARC18: null, systematic mutation set PMID:21179023
- ARC35 (Arc35p): conditional, systematic mutation set PMID:36192463
- ARP2: conditional, systematic mutation set PMID:36192463
- ARP3: conditional, systematic mutation set PMID:36192463
- ARP7: conditional, systematic mutation set PMID:36192463
- ARP9: conditional, systematic mutation set PMID:36192463
- ASC1: null, systematic mutation set PMID:21179023
- ASH1: null, systematic mutation set PMID:21179023
- ASK1: conditional, systematic mutation set PMID:36192463
- ASK10: null, systematic mutation set PMID:21179023
- ASM4 (FG-nucleoporin ASM4): null, systematic mutation set PMID:21179023
- ATG21: null, systematic mutation set PMID:21179023
- ATM1: conditional, systematic mutation set PMID:36192463
- ATO3: null, systematic mutation set PMID:21179023
- AZF1: overexpression, classical genetics, increased resistance to genotoxic stress induced by treatment with camptothecin in a strain induced  PMID:42263676
- BCD1: conditional, systematic mutation set PMID:36192463
- BDP1: conditional, systematic mutation set PMID:36192463
- BEM4: null, systematic mutation set PMID:21179023
- BET4: conditional, systematic mutation set PMID:36192463
- BET5: conditional, systematic mutation set PMID:36192463
- BIK1: null, systematic mutation set PMID:21179023
- BNR1: null, systematic mutation set PMID:21179023
- BOI1: null, systematic mutation set PMID:21179023
- BPL1: conditional, systematic mutation set PMID:36192463
- BRF1: conditional, systematic mutation set PMID:36192463
- BRL1: conditional, systematic mutation set PMID:36192463
- BRR2 (ATP-dependent RNA helicase BRR2): conditional, systematic mutation set PMID:36192463
- BRR6: conditional, systematic mutation set PMID:36192463
- BRX1: conditional, systematic mutation set PMID:36192463
- BUB3 (Bub3p): null, systematic mutation set PMID:21179023
- BUD13: null, systematic mutation set PMID:21179023
- BUD21: null, systematic mutation set PMID:21179023
- BUD27: null, systematic mutation set PMID:21179023
- BUG1: null, systematic mutation set PMID:21179023
- BUL1: null, systematic mutation set PMID:21179023
- BUR6: conditional, systematic mutation set PMID:36192463
- CAB2 (phosphopantothenate--cysteine ligase CAB2): conditional, systematic mutation set PMID:36192463
- CAB5: conditional, systematic mutation set PMID:36192463
- CBF2: conditional, systematic mutation set PMID:36192463
- CBT1: null, systematic mutation set PMID:21179023
- CCT4: conditional, systematic mutation set PMID:36192463
- CCT5: conditional, systematic mutation set PMID:36192463
- CCT8: conditional, systematic mutation set PMID:36192463
- CDC1 (putative lipid phosphatase CDC1): conditional, systematic mutation set PMID:36192463
- CDC11: conditional, systematic mutation set PMID:36192463
- CDC12: conditional, systematic mutation set PMID:36192463
- CDC123: conditional, systematic mutation set PMID:36192463
- CDC13: conditional, systematic mutation set PMID:36192463
- CDC14: conditional, systematic mutation set PMID:36192463
- CDC15 (serine/threonine protein kinase CDC15): conditional, systematic mutation set PMID:36192463
- CDC20: conditional, systematic mutation set PMID:36192463
- CDC23: conditional, systematic mutation set PMID:36192463
- CDC26: conditional, systematic mutation set PMID:36192463
- CDC28: conditional, systematic mutation set PMID:36192463
- CDC3: conditional, systematic mutation set PMID:36192463
- CDC45: conditional, systematic mutation set PMID:36192463
- CDC48: conditional, systematic mutation set PMID:36192463
- CDC60: conditional, systematic mutation set PMID:36192463
- CDC7: conditional, systematic mutation set PMID:36192463
- CDC73: null, systematic mutation set PMID:21179023
- CDC8: conditional, systematic mutation set PMID:36192463
- CEF1: conditional, systematic mutation set PMID:36192463
- CEP3: conditional, systematic mutation set PMID:36192463
- CET1: conditional, systematic mutation set PMID:36192463
- CHO2: null, systematic mutation set PMID:21179023
- CHS2: conditional, systematic mutation set PMID:36192463
- CHS6: null, systematic mutation set PMID:21179023
- CIN1: null, systematic mutation set PMID:21179023
- CKS1: conditional, systematic mutation set PMID:36192463
- CLB6: null, systematic mutation set PMID:21179023
- CLF1: conditional, systematic mutation set PMID:36192463
- CMD1: conditional, systematic mutation set PMID:36192463
- CMP2: null, systematic mutation set PMID:21179023
- COF1: conditional, systematic mutation set PMID:36192463
- COG2: conditional, systematic mutation set PMID:36192463
- COG5: null, systematic mutation set PMID:21179023
- COG8: null, systematic mutation set PMID:21179023
- CRM1: conditional, systematic mutation set PMID:36192463
- CRS1: conditional, systematic mutation set PMID:36192463
- CSE1: conditional, systematic mutation set PMID:36192463
- CTF3: null, systematic mutation set PMID:21179023
- CUE4: null, systematic mutation set PMID:21179023
- CUS1: conditional, systematic mutation set PMID:36192463
- CWC2: conditional, systematic mutation set PMID:36192463
- CWC21: null, systematic mutation set PMID:21179023
- CWC24: conditional, systematic mutation set PMID:36192463
- DAM1: conditional, systematic mutation set PMID:36192463
- DBF2: conditional, systematic mutation set PMID:36192463
- DBP10: conditional, systematic mutation set PMID:36192463
- DBP2: conditional, systematic mutation set PMID:36192463
- DBP3: null, systematic mutation set PMID:21179023
- DBP9 (ATP-dependent DNA/RNA helicase): conditional, systematic mutation set PMID:36192463
- DED1: conditional, systematic mutation set PMID:36192463
- DEG1: null, systematic mutation set PMID:21179023
- DIB1: conditional, systematic mutation set PMID:36192463
- DIS3: conditional, systematic mutation set PMID:36192463
- DOA1: null, systematic mutation set PMID:21179023
- DRS1: conditional, systematic mutation set PMID:36192463
- DSN1 (MIND complex subunit DSN1): conditional, systematic mutation set PMID:36192463
- DUO1: conditional, systematic mutation set PMID:36192463
- EAF3: null, systematic mutation set PMID:21179023
- EAF7: null, systematic mutation set PMID:21179023
- ECM16: conditional, systematic mutation set PMID:36192463
- ECM21: null, systematic mutation set PMID:21179023
- ECM9: conditional, systematic mutation set PMID:36192463
- ELG1: null, systematic mutation set PMID:21179023
- ELO2: null, systematic mutation set PMID:21179023
- ELO3: null, systematic mutation set PMID:21179023
- EMW1: conditional, systematic mutation set PMID:36192463
- ENP1: conditional, systematic mutation set PMID:36192463
- ENT5: null, systematic mutation set PMID:21179023
- ENV11: null, systematic mutation set PMID:21179023
- EOS1: null, systematic mutation set PMID:21179023
- ERD1: null, systematic mutation set PMID:21179023
- ERG10: conditional, systematic mutation set PMID:36192463
- ERG12: conditional, systematic mutation set PMID:36192463
- ERG20: conditional, systematic mutation set PMID:36192463
- ERG26 (sterol-4-alpha-carboxylate 3-dehydrogenase (decarboxylating)): conditional, systematic mutation set PMID:36192463
- ERG5: null, systematic mutation set PMID:21179023
- ERG7: conditional, systematic mutation set PMID:36192463
- ERO1: conditional, systematic mutation set PMID:36192463
- ESC2: null, systematic mutation set PMID:21179023
- ESF1: conditional, systematic mutation set PMID:36192463
- ESF2 (RNA-binding ATPase activator ESF2): conditional, systematic mutation set PMID:36192463
- ESP1: conditional, systematic mutation set PMID:36192463
- ESS1: conditional, systematic mutation set PMID:36192463
- EXO84: conditional, systematic mutation set PMID:36192463
- FAF1: conditional, systematic mutation set PMID:36192463
- FAS2: conditional, systematic mutation set PMID:36192463
- FAT1: null, systematic mutation set PMID:21179023
- FBA1: conditional, systematic mutation set PMID:36192463
- FCF1: conditional, systematic mutation set PMID:36192463
- FCF2: conditional, systematic mutation set PMID:36192463
- FIP1: conditional, systematic mutation set PMID:36192463
- FRK1: null, systematic mutation set PMID:21179023
- FRQ1: conditional, systematic mutation set PMID:36192463
- FRS1: conditional, systematic mutation set PMID:36192463
- FUS3: null, systematic mutation set PMID:21179023
- GAL4: null, systematic mutation set PMID:21179023
- GCD11: conditional, systematic mutation set PMID:36192463
- GCD2: conditional, systematic mutation set PMID:36192463
- GCD7: conditional, systematic mutation set PMID:36192463
- GCN1: null, systematic mutation set PMID:21179023
- GDI1: conditional, systematic mutation set PMID:36192463
- GET3: null, systematic mutation set PMID:21179023
- GFD1: null, systematic mutation set PMID:21179023
- GGA1: null, systematic mutation set PMID:21179023
- GIM4: null, systematic mutation set PMID:21179023
- GIS1 (histone demethylase GIS1): null, systematic mutation set PMID:21179023
- GLE1: conditional, systematic mutation set PMID:36192463
- GNA1: conditional, systematic mutation set PMID:36192463
- GOS1: null, systematic mutation set PMID:21179023
- GPI1: conditional, systematic mutation set PMID:36192463
- GPI10: conditional, systematic mutation set PMID:36192463
- GPI11: conditional, systematic mutation set PMID:36192463
- GPI12: conditional, systematic mutation set PMID:36192463
- GPI16: conditional, systematic mutation set PMID:36192463
- GPI17: conditional, systematic mutation set PMID:36192463
- GPI18: conditional, systematic mutation set PMID:36192463
- GPI19: conditional, systematic mutation set PMID:36192463
- GPI2: conditional, systematic mutation set PMID:36192463
- GPN2: conditional, systematic mutation set PMID:36192463
- GRC3: conditional, systematic mutation set PMID:36192463
- GSP1: conditional, systematic mutation set PMID:36192463
- GUK1: conditional, systematic mutation set PMID:36192463
- GUP1: null, systematic mutation set PMID:21179023
- GUS1: conditional, systematic mutation set PMID:36192463
- GWT1: conditional, systematic mutation set PMID:36192463
- GYP1: null, systematic mutation set PMID:21179023
- HCR1: null, homozygous diploid, competitive growth PMID:16738548
- HDA1: null, classical genetics PMID:33790287
- HDA2: null, classical genetics PMID:33790287
- HDA3: null, classical genetics PMID:33790287
- HEM1: conditional, systematic mutation set PMID:36192463
- HEM12: conditional, systematic mutation set PMID:36192463
- HEM3: conditional, systematic mutation set PMID:36192463
- HEM4: conditional, systematic mutation set PMID:36192463
- HHF2: null, systematic mutation set PMID:21179023
- HHO1: null, systematic mutation set PMID:21179023
- HOI1: null, systematic mutation set PMID:21179023
- HOS2: null, systematic mutation set PMID:21179023
- HOS4: null, systematic mutation set PMID:21179023
- HSF1: conditional, systematic mutation set PMID:36192463
- HSH49: conditional, systematic mutation set PMID:36192463
- HSP60: conditional, systematic mutation set PMID:36192463
- HTS1: conditional, systematic mutation set PMID:36192463
- HXK2: null, systematic mutation set PMID:21179023
- HYM1: conditional, systematic mutation set PMID:36192463
- HYP2: conditional, systematic mutation set PMID:36192463
- IES1: null, systematic mutation set PMID:21179023
- IKI3: null, systematic mutation set PMID:21179023
- ILS1: conditional, systematic mutation set PMID:36192463
- ILV5: conditional, systematic mutation set PMID:36192463
- INP51: null, systematic mutation set PMID:21179023
- INP53: null, systematic mutation set PMID:21179023
- INP54: null, systematic mutation set PMID:21179023
- IPA1: conditional, systematic mutation set PMID:36192463
- IPI3: conditional, systematic mutation set PMID:36192463
- IPL1 (aurora kinase): conditional, systematic mutation set PMID:36192463
- IQG1: conditional, systematic mutation set PMID:36192463
- IRA1: conditional, systematic mutation set PMID:36192463
- IRC25: null, classical genetics, hyperresistant PMID:17707236
- IRC3: null, systematic mutation set PMID:21179023
- IRE1: null, systematic mutation set PMID:21179023
- ISD11: conditional, systematic mutation set PMID:36192463
- IST3: null, systematic mutation set PMID:21179023
- ISW1 (chromatin-remodeling ATPase ISW1): null, systematic mutation set PMID:21179023
- ITC1: null, systematic mutation set PMID:21179023
- JJJ1 (Jjj1p): null, systematic mutation set PMID:21179023
- KAP95: conditional, systematic mutation set PMID:36192463
- KAR1: conditional, systematic mutation set PMID:36192463
- KAR2: conditional, systematic mutation set PMID:36192463
- KAR5: null, systematic mutation set PMID:21179023
- KIN28: conditional, systematic mutation set PMID:36192463
- KRE1: null, systematic mutation set PMID:21179023
- KRE33 (ribosome biosynthesis protein KRE33): conditional, systematic mutation set PMID:36192463
- KTR2: null, systematic mutation set PMID:21179023
- LAF1: null, systematic mutation set PMID:21179023
- LAS17: conditional, systematic mutation set PMID:36192463
- LCB1: conditional, systematic mutation set PMID:36192463
- LCB2: conditional, systematic mutation set PMID:36192463
- LCB4: null, systematic mutation set PMID:21179023
- LCP5: conditional, systematic mutation set PMID:36192463
- LDO16: null, systematic mutation set PMID:21179023
- LEA1: null, systematic mutation set PMID:21179023
- LEO1: null, systematic mutation set PMID:21179023
- LHS1 (Hsp70 family chaperone LHS1): null, systematic mutation set PMID:21179023
- LIN1: null, systematic mutation set PMID:21179023
- LOS1: null, systematic mutation set PMID:21179023
- LST8: conditional, systematic mutation set PMID:36192463
- LTO1: conditional, systematic mutation set PMID:36192463
- MAD1 (coiled-coil domain-containing protein MAD1): null, systematic mutation set PMID:21179023
- MAD3: null, systematic mutation set PMID:21179023
- MAK10 (Mak10p): null, systematic mutation set PMID:21179023
- MAK11: conditional, systematic mutation set PMID:36192463
- MAK16: conditional, systematic mutation set PMID:36192463
- MAK21: conditional, systematic mutation set PMID:36192463
- MAK3: null, systematic mutation set PMID:21179023
- MAK5: conditional, systematic mutation set PMID:36192463
- MAS2: conditional, systematic mutation set PMID:36192463
- MCK1: null, systematic mutation set PMID:21179023
- MCM21: null, systematic mutation set PMID:21179023
- MCM6: conditional, systematic mutation set PMID:36192463
- MDM35: null, systematic mutation set PMID:21179023
- MED1: null, systematic mutation set PMID:21179023
- MED4: conditional, systematic mutation set PMID:36192463
- MED7: conditional, systematic mutation set PMID:36192463
- MED8 (RNA polymerase II mediator complex subunit MED8): conditional, systematic mutation set PMID:36192463
- MFT1: null, systematic mutation set PMID:21179023
- MGA1: overexpression, classical genetics, increased resistance to genotoxic stress induced by treatment with camptothecin in a strain induced  PMID:42263676
- MIF2 (Mif2p): conditional, systematic mutation set PMID:36192463
- MKK2 (putative mitogen-activated protein kinase kinase MKK2): null, systematic mutation set PMID:21179023
- MLP2 (Mlp2p): null, systematic mutation set PMID:21179023
- MMR1: null, systematic mutation set PMID:21179023
- MMS2 (E2 ubiquitin-conjugating protein MMS2): null, systematic mutation set PMID:21179023
- MNN11 (alpha-1,6-mannosyltransferase): null, systematic mutation set PMID:21179023
- MOB1: conditional, systematic mutation set PMID:36192463
- MOB2: conditional, systematic mutation set PMID:36192463
- MOG1: null, systematic mutation set PMID:21179023
- MOH1: null, classical genetics PMID:28173693
- MOT1: conditional, systematic mutation set PMID:36192463
- MPS1 (serine/threonine/tyrosine protein kinase MPS1): conditional, systematic mutation set PMID:36192463
- MRC1: null, systematic mutation set PMID:21179023
- MRS6: conditional, systematic mutation set PMID:36192463
- MSH6: null, systematic mutation set PMID:21179023
- MSI1: null, systematic mutation set PMID:21179023
- MSL5: conditional, systematic mutation set PMID:36192463
- MSS18: null, systematic mutation set PMID:21179023
- MSS4: conditional, systematic mutation set PMID:36192463
- MTC6: null, systematic mutation set PMID:21179023
- MTR2: conditional, systematic mutation set PMID:36192463
- MUB1: null, systematic mutation set PMID:21179023
- MUD1: null, systematic mutation set PMID:21179023
- MYO1: conditional, systematic mutation set PMID:36192463
- MYO2: conditional, systematic mutation set PMID:36192463
- NAM7: null, systematic mutation set PMID:21179023
- NAN1: conditional, systematic mutation set PMID:36192463
- NAT2: conditional, systematic mutation set PMID:36192463
- NBP1: conditional, systematic mutation set PMID:36192463
- NBP35: conditional, systematic mutation set PMID:36192463
- NCB2: conditional, systematic mutation set PMID:36192463
- NDD1: conditional, systematic mutation set PMID:36192463
- NEJ1: null, systematic mutation set PMID:21179023
- NEO1: conditional, systematic mutation set PMID:36192463
- NHP2: conditional, systematic mutation set PMID:36192463
- NIP1 (translation initiation factor eIF3 core subunit c): conditional, systematic mutation set PMID:36192463
- NIP7: conditional, systematic mutation set PMID:36192463
- NNF1: conditional, systematic mutation set PMID:36192463
- NOC2: conditional, systematic mutation set PMID:36192463
- NOC3: conditional, systematic mutation set PMID:36192463
- NOG1: conditional, systematic mutation set PMID:36192463
- NOG2: conditional, systematic mutation set PMID:36192463
- NOP1: conditional, systematic mutation set PMID:36192463
- NOP14: conditional, systematic mutation set PMID:36192463
- NOP15: conditional, systematic mutation set PMID:36192463
- NOP2: conditional, systematic mutation set PMID:36192463
- NOP53: conditional, systematic mutation set PMID:36192463
- NOP56: conditional, systematic mutation set PMID:36192463
- NOP7: conditional, systematic mutation set PMID:36192463
- NOT3: null, systematic mutation set PMID:21179023
- NPR1: null, systematic mutation set PMID:21179023
- NPT1: null, systematic mutation set PMID:21179023
- NRD1: conditional, systematic mutation set PMID:36192463
- NSA1: conditional, systematic mutation set PMID:36192463
- NSA2: conditional, systematic mutation set PMID:36192463
- NSL1: conditional, systematic mutation set PMID:36192463
- NSP1: conditional, systematic mutation set PMID:36192463
- NTF2: conditional, systematic mutation set PMID:36192463
- NTO1: null, systematic mutation set PMID:21179023
- NUD1: conditional, systematic mutation set PMID:36192463
- NUF2: conditional, systematic mutation set PMID:36192463
- NUG1: conditional, systematic mutation set PMID:36192463
- NUP145: conditional, systematic mutation set PMID:36192463
- NUP159: conditional, systematic mutation set PMID:36192463
- NUP2: null, systematic mutation set PMID:21179023
- NUP42: null, systematic mutation set PMID:21179023
- NUP49: conditional, systematic mutation set PMID:36192463
- NUP53: null, systematic mutation set PMID:21179023
- NUP82: conditional, systematic mutation set PMID:36192463
- NUR1: null, systematic mutation set PMID:21179023
- NUS1: conditional, systematic mutation set PMID:36192463
- NUT2: conditional, systematic mutation set PMID:36192463
- OLE1: conditional, systematic mutation set PMID:36192463
- ORC1: reduction of function, classical genetics PMID:28389464
- ORC2: conditional, systematic mutation set PMID:36192463
- ORM2: null, systematic mutation set PMID:21179023
- OST2: conditional, systematic mutation set PMID:36192463
- OST3: null, systematic mutation set PMID:21179023
- PAC1 (Pac1p): null, systematic mutation set PMID:21179023

Parent terms: is a resistance to chemicals: increased
